Organism: Homo sapiens
Source: Enrichr library ClinVar 2025
Set type: genes associated with a disease
Resource: https://www.ncbi.nlm.nih.gov/clinvar/

Genes (10):
RBM48 PEX3 PEX2 PEX12 PEX19 PEX16 PEX6 ZNF260 PEX5 PEX26

Set: PEROXISOME BIOGENESIS DISORDER 1A
